Organism: Drosophila melanogaster
Source: Alliance of Genome Resources disease annotations
Evidence codes: IEA electronic annotation

Associated genes (1):
- eag (ether a go-go): implicated via orthology, IEA based on KCNH5 (Hsa)

Disease: developmental and epileptic encephalopathy 112
A developmental and epileptic encephalopathy that is characterized by a wide range of seizure types, including focal and generalized seizures and that has material basis in heterozygous mutation in the KCNH5 gene on chromosome 14q23.
Identifier: DOID:0051084
Synonyms: DEE112; KCNH5-related disorder
Parent terms: is a autosomal dominant disease; is a developmental and epileptic encephalopathy
